phytanic acid metabolic process
Gallus gallus, Gene Ontology annotations

The chemical reactions and pathways involving phytanic acid.

Identifier: GO:1903512
Synonyms: phytanic acid metabolism
Parent terms: is a long-chain fatty acid metabolic process; is a methyl-branched fatty acid metabolic process
Aspect: biological process
Evidence codes: IEA electronic annotation

Genes annotated directly (1):
- HACL1 (2-hydroxyacyl-CoA lyase 1): involved in, IEA
